Gene set: Prader-Willi syndrome due to maternal uniparental disomy of chromosome 15 ORPHA:98754
Species: Homo sapiens
Database: Enrichr library Orphanet Augmented 2021
Set type: genes associated with a disease
Resource: http://www.orphadata.org/

Genes (102):
ADCYAP1R1, ANK2, ASTN1, ASXL3, BRINP1, CADM3, CDO1, CLIP3, CNTFR, CNTN3, COL11A1, CRMP1, CSRNP3, CYYR1, DAB1, DKK3, DOK5, DPYSL3, EDNRB, EFNB3, EFS, FBXL7, FRZB, GABRA5, GAL3ST3,
GALNT17, GAP43, HAPLN4, HEPH, JAM3, KCNIP1, KCNT2, LDB2, LRCH2, LRFN5, LRRC4C, LRRTM1, LY6H, MAGED4, MAGED4B, MAGEL2, MAP6, MEGF10, NACAD, NAP1L3, NDN, NEFM, NFASC, NKAIN4, NLGN4X,
NPTX2, NRXN1, NTM, NUDT10, OCA2, OPCML, PABPC5, PCDHB15, PCDHB5, PDZRN3, PLP1, PLPPR4, PNMA8A, PNMA8B, PTN, PTPN5, PTPRD, RCAN2, RGS7BP, RUNX1T1, SALL2, SEMA5B, SFRP1, SHISA6, SLC22A17,
SMIM10L2B, SNRPN, ST8SIA2, STMN2, SYNDIG1, SYT4, TAFA5, TCEAL2, TCEAL5, TCEAL7, THY1, TMEM132C, TMEM178A, TMEM179, TMEM200C, TMEM35A, TMEM47, TRIL, TRO, TSPAN11, TUB, UNC5D, VAT1L, ZNF334, ZNF423,
ZNF454, ZSCAN1
